Organism: Homo sapiens
Source: Enrichr library CellMarker 2024
Set type: marker genes of a cell type
Resource: http://bio-bigdata.hrbmu.edu.cn/CellMarker/

Genes (10):
SELL CD4 TSHZ2 CD27 LEF1 TCF7 NOSIP SOCS3 MYC TIRAP

Set: Central Memory CD4+ T Cell Blood Human
